Disease: congenital nongoitrous hypothyroidism 2
Species: Rattus norvegicus
Database: Alliance of Genome Resources disease annotations
Description: A congenital hypothyroidism that has material basis in heterozygous mutation in the PAX8 gene on chromosome 2q13.
Identifier: DOID:0070124
Synonyms: athyreotic hypothyroidism; CHNG2; congenital hypothyroidism due to thyroid dysgenesis; congenital hypothyroidism due to thyroid dysgenesis or hypoplasia
Parent terms: is a autosomal dominant disease; is a thyroid malformation; is a Congenital Nongoitrous Hypothyroidism
Evidence codes: IEA electronic annotation

Associated genes (1):
- Pax8 (paired box 8): implicated via orthology, IEA based on PAX8 (Hsa)
